# pituitary cancer

Organism: Rattus norvegicus
Source: Rat Genome Database disease ontology annotations
Evidence codes: ISO sequence orthology

An endocrine gland cancer located in the pituitary gland located at the base of the brain.

Genes annotated directly (1):
- Prkca (protein kinase C, alpha): ISO from ClinVar PMID:28492532

Identifier: DOID:1785
Synonyms: cancer of pituitary; cancer of the pituitary; malignant pituitary neoplasm; malignant tumor of pituitary gland; pituitary cancers; pituitary gland cancer
Parent terms: is a endocrine gland cancer; is a Pituitary Neoplasms
